microRNA: mmu-miR-665-3p
Species: Mus musculus
Database: DIANA-TarBase v9

Targets supported by HITS-CLIP (138):
- 1110002E22Rik (RIKEN cDNA 1110002E22 gene)
- 4921524J17Rik (RIKEN cDNA 4921524J17 gene)
- Abca2 (ATP-binding cassette, sub-family A member 2)
- Adamts6 (ADAM metallopeptidase with thrombospondin type 1 motif 6)
- Adnp (activity-dependent neuroprotective protein)
- Aff1 (AF4/FMR2 family, member 1)
- Ahctf1 (AT hook containing transcription factor 1)
- Ankrd52 (ankyrin repeat domain 52)
- Arhgap22 (Rho GTPase activating protein 22)
- Arid2 (AT-rich interaction domain 2)
- Arid4b (AT-rich interaction domain 4B)
- Ash1l (ASH1 like histone lysine methyltransferase)
- Atl2 (atlastin GTPase 2)
- Atp2a1 (ATPase, Ca++ transporting, cardiac muscle, fast twitch 1)
- Atp6v0a2 (ATPase, H+ transporting, lysosomal V0 subunit A2)
- Babam2 (BRISC and BRCA1 A complex member 2)
- Btbd7 (BTB domain containing 7)
- Ca3 (carbonic anhydrase 3)
- Cacul1 (CDK2 associated, cullin domain 1)
- Ccdc71l (coiled-coil domain containing 71 like)
- Ccnt2 (cyclin T2)
- Cdk19 (cyclin dependent kinase 19)
- Cep85 (centrosomal protein 85)
- Ctdp1 (CTD phosphatase subunit 1)
- Dagla (diacylglycerol lipase, alpha)
- Dcaf10 (DDB1 and CUL4 associated factor 10)
- Dcaf13 (DDB1 and CUL4 associated factor 13)
- Dgkd (diacylglycerol kinase, delta)
- Dlg1 (discs large MAGUK scaffold protein 1)
- Dusp1 (dual specificity phosphatase 1)
- Dyrk1a (dual-specificity tyrosine phosphorylation regulated kinase 1a)
- Epg5 (ectopic P-granules 5 autophagy tethering factor)
- Fbxw7 (F-box and WD-40 domain protein 7)
- Fech (ferrochelatase)
- Fhip2a (FHF complex subunit HOOK interacting protein 2A)
- Ficd (FIC domain containing)
- Fndc3a (fibronectin type III domain containing 3A)
- Fndc5 (fibronectin type III domain containing 5)
- Frmpd1 (FERM and PDZ domain containing 1)
- Galnt7 (polypeptide N-acetylgalactosaminyltransferase 7)
- Glce (glucuronyl C5-epimerase)
- Gon4l (gon-4 like)
- Hif1an (hypoxia-inducible factor 1, alpha subunit inhibitor)
- Hycc2 (hyccin PI4KA lipid kinase complex subunit 2)
- Idnk (IDNK gluconokinase)
- Iffo2 (intermediate filament family orphan 2)
- Ing3 (inhibitor of growth family, member 3)
- Ino80 (INO80 complex subunit)
- Ipo11 (importin 11)
- Ipo8 (importin 8)
- Irf2bp2 (interferon regulatory factor 2 binding protein 2)
- Jag1 (jagged 1)
- Jagn1 (jagunal vesicle mediated transporter 1)
- Kat6a (K(lysine) acetyltransferase 6A)
- Kcnj2 (potassium inwardly-rectifying channel, subfamily J, member 2)
- Kdm5a (lysine demethylase 5A)
- Kmt2c (lysine (K)-specific methyltransferase 2C)
- Lrig3 (leucine-rich repeats and immunoglobulin-like domains 3)
- Lrp4 (low density lipoprotein receptor-related protein 4)
- Lrrk1 (leucine-rich repeat kinase 1)
- Maml3 (mastermind like transcriptional coactivator 3)
- Mbd6 (methyl-CpG binding domain protein 6)
- Med1 (mediator complex subunit 1)
- Mef2c (myocyte enhancer factor 2C)
- Mtf1 (metal response element binding transcription factor 1)
- Mtf2 (metal response element binding transcription factor 2)
- Mycl (Mycl proto-oncogene, bHLH transcription factor)
- Myh1 (myosin, heavy polypeptide 1, skeletal muscle, adult)
- Nceh1 (neutral cholesterol ester hydrolase 1)
- Ncoa1 (nuclear receptor coactivator 1)
- Nemf (nuclear export mediator factor)
- Nmrk2 (nicotinamide riboside kinase 2)
- Npat (nuclear protein in the AT region)
- Nup50 (nucleoporin 50)
- Obsl1 (obscurin-like 1)
- Ogfod1 (2-oxoglutarate and iron-dependent oxygenase domain containing 1)
- Otud1 (OTU domain containing 1)
- Pakap (paralemmin A kinase anchor protein)
- Parp4 (poly (ADP-ribose) polymerase family, member 4)
- Paxbp1 (PAX3 and PAX7 binding protein 1)
- Pcdh19 (protocadherin 19)
- Pds5b (PDS5 cohesin associated factor B)
- Pex14 (peroxisomal biogenesis factor 14)
- Phka2 (phosphorylase kinase alpha 2)
- Pign (phosphatidylinositol glycan anchor biosynthesis, class N)
- Plod2 (procollagen lysine, 2-oxoglutarate 5-dioxygenase 2)
- Plxnd1 (plexin D1)
- Ppp1r9b (protein phosphatase 1, regulatory subunit 9B)
- Ppp2r3a (protein phosphatase 2, regulatory subunit B'', alpha)
- Pprc1 (peroxisome proliferative activated receptor, gamma, coactivator-related 1)
- Ptpn14 (protein tyrosine phosphatase, non-receptor type 14)
- Rab3gap1 (RAB3 GTPase activating protein subunit 1)
- Rab40c (Rab40C, member RAS oncogene family)
- Rbbp6 (retinoblastoma binding protein 6, ubiquitin ligase)
- Retreg1 (reticulophagy regulator 1)
- Rfx7 (regulatory factor X, 7)
- Ripk2 (receptor (TNFRSF)-interacting serine-threonine kinase 2)
- Rnf139 (ring finger protein 139)
- Rnf44 (ring finger protein 44)
- Rras2 (RAS oncogene related 2)
- Rsbn1 (rosbin, round spermatid basic protein 1)
- Sacs (sacsin)
- Samd4 (sterile alpha motif domain containing 4)
- Sesn3 (sestrin 3)
- Setdb1 (SET domain, bifurcated 1)
- Siah1a (siah E3 ubiquitin protein ligase 1A)
- Slc25a37 (solute carrier family 25, member 37)
- Slc39a9 (solute carrier family 39 (zinc transporter), member 9)
- Slf2 (SMC5-SMC6 complex localization factor 2)
- Smad3 (SMAD family member 3)
- Smad5 (SMAD family member 5)
- Sp2 (Sp2 transcription factor)
- Spen (spen family transcription repressor)
- Spred1 (sprouty protein with EVH-1 domain 1, related sequence)
- Srcap (Snf2-related CREBBP activator protein)
- Ssh2 (slingshot protein phosphatase 2)
- Svil (supervillin)
- Taf5l (TATA-box binding protein associated factor 5 like)
- Tbc1d1 (TBC1 domain family, member 1)
- Tbc1d31 (TBC1 domain family, member 31)
- Tbl1xr1 (Tbl1x/y related 1)
- Tet2 (tet methylcytosine dioxygenase 2)
- Tlr4 (toll-like receptor 4)
- Tmem268 (transmembrane protein 268)
- Tnrc6a (trinucleotide repeat containing 6a)
- Trio (triple functional domain (PTPRF interacting))
- Trmt13 (tRNA methyltransferase 13)
- Ttll4 (tubulin tyrosine ligase-like family, member 4)
- Ttn (titin)
- Uqcc1 (ubiquinol-cytochrome c reductase complex assembly factor 1)
- Usp24 (ubiquitin specific peptidase 24)
- Utp14b (UTP14B small subunit processome component)
- Vezf1 (vascular endothelial zinc finger 1)
- Virma (vir like m6A methyltransferase associated)
- Zbtb20 (zinc finger and BTB domain containing 20)
- Zbtb38 (zinc finger and BTB domain containing 38)
- Zfhx4 (zinc finger homeodomain 4)
- Zfyve1 (zinc finger, FYVE domain containing 1)

Targets supported by HITS-CLIP, sRNA-Seq (154):
Cacna2d1, Akap9, Etv5, Rbbp4, Selenon, Myo1c, Usp47, Tmed7, Sec62, Wdr43, Cyth3, Itgav, Csnk1a1, Erbin, Bin1, Herc2, Rab4b, Eif5, Cpe, Id3, Fbn1, Nf1, Col1a1, Pdxdc1, Flnc,
Nrep, Nolc1, Gbf1, Pkn2, Golm2, Psmd1, Mrpl33, Cdc27, Pi4ka, Map4k4, Marchf7, Nav1, Aff4, Vps28, Sec31a, Cpsf7, Rab1b, Ythdf3, Cldnd1, Col1a2, Tbl1x, Psmb2, Bnip2, Uhmk1, Sav1,
Slc25a51, Col5a3, Ndst1, Sec23b, Apex1, Top2a, Dnttip2, Supt6, Nrdc, Lrp1, Wnk1, Dync1h1, Anxa6, Slc35e1, Myo9a, Tpm2, Ubap2l, Srrt, Apc, Chd3, Ube4b, Vamp3, Slc12a4, R3hdm2, Arhgap5,
Epb41l2, Atl3, Calu, Capza2, Mapkap1, Cse1l, Dlgap4, Ssr3, Jak1, Slc20a1, Pbrm1, Cd44, Plxna4, Sec14l1, Snw1, Bclaf1, Eif3b, Abr, Arhgef2, Brd4, Cul2, Ifrd1, Mtch1, Arhgap21, Camsap2,
Ube3c, Alg10, Copb1, Dcaf8, Stat3, Cdc123, Bmp4, Ubr3, Son, Fbxl16, Ap3s1, Appbp2, Mmp14, Uba2, Wasf2, Mbnl2, Usp9x, Cnot12, Tns3, Sar1a, Wdr82, Pcolce, Cers6, Pef1, Zmiz1,
Akap11, Rap1gds1, Uba3, Col5a2, Nisch, Nucks1, Srp72, Ankrd13c, Col5a1, Ezh2, Tcf20, Top1, Rab5a, Tspan3, Ecpas, Snai2, Mrc2, Kdelr2, Dst, Baz1b, Mtdh, Csnk1e, Tmed9, Tbc1d9b, Col3a1,
Ktn1, Anapc2, Dnajc13, Mycbp2
